# proton transport (GO:0015992)

Organism: Caenorhabditis elegans
Source: WormEnrichr library GO Biological Process AutoRIF Predicted zscore
Set type: genes predicted for the term from their co-expression with genes already linked to it

Genes (200):
aat-5, abts-3, ace-2, acl-7, act-5, acy-3, adt-2, alp-1, ampd-1, asb-2, B0303.11, bar-1, bas-1, C05D12.3, C14A4.12, C18B2.5, C26B9.5, C26D10.6, C39H7.4, cah-3, camt-1, catp-7, ceh-18, cpna-1, cpz-2,
csq-1, ctsa-2, ctsa-3.1, D2092.4, deb-1, dec-7, dlk-1, dsc-4, egl-15, egl-19, egl-8, eps-8, exc-15, F07A11.4, F09B12.3, F21D12.3, F22E12.1, F32B5.7, F46G10.2, F46H5.7, F47G3.1, F49E2.2, F55A11.6, F55H12.3, F56F10.1,
faah-1, fard-1, faxc-2, fbl-1, fbxl-4, fdr-1, fshr-1, fut-1, fut-8, gas-1, gba-1, gcp-2.1, gcy-28, gei-1, glt-1, got-1.2, gpa-17, gtl-1, gyg-1, haf-4, haf-9, hif-1, hir-1, hlh-11, hmit-1.3,
hpo-34, hum-5, idhg-2, ifa-1, ifb-1, ifb-2, ifc-1, ifc-2, ifd-1, ifo-1, ifp-1, inx-16, ipla-7, itr-1, itx-1, jph-1, K03A11.5, K11D9.3, kcc-2, kin-1, kin-2, kin-29, klf-1, klp-4, kola-5,
kvs-5, lec-3, lev-10, lfe-2, lim-9, lin-18, M04C3.1, mans-2, math-26, math-4, mca-2, mct-3, mct-4, mgl-2, mlc-1, mrp-1, mup-2, ncr-1, ncs-2, ncx-1, ncx-2, nep-11, nep-17, nep-2, nep-21,
nep-22, nhl-1, nhr-45, nhr-8, nhx-8, nkb-3, nrfl-1, pat-12, pcp-1, pcp-3, pde-4, pde-6, pdfr-1, pes-7, pitp-1, plc-1, plc-2, prdh-1, ptr-24, pxl-1, R07E3.1, R09H10.5, rpy-1, rskn-2, saeg-1,
scav-1, sfxn-5, slo-2, sma-10, smp-2, snf-3, soc-2, spin-1, srlf-32, srr-4, strt-10, T08B1.1, T12A7.2, T13H5.1, T19D12.1, T19D12.6, T21C9.6, T23F2.2, T28F3.8, tax-6, tmem-24, tom-1, tpa-1, tps-1, trak-1,
twk-8, unc-13, unc-43, unc-49, unc-82, unc-9, vha-11, vha-15, vha-16, vha-20, vha-5, wdr-62, xdh-1, Y102A11A.3, Y15E3A.4, Y32F6A.4, Y43C5A.2, Y43E12A.2, Y45F10B.13, Y47G6A.5, Y54F10AM.8, Y70G10A.3, ZC190.4, ZK121.2, zyx-1
